Organism: Homo sapiens
Source: Human Phenotype Ontology gene annotations

Genes with this phenotype in their diseases (17):
- RECQL4 (RecQ like helicase 4): Rothmund-Thomson syndrome type 2 (OMIM:268400, 2/2)
- NR2F1 (nuclear receptor subfamily 2 group F member 1): Bosch-Boonstra-Schaaf optic atrophy syndrome (OMIM:615722, 1/6)
- EVC2 (EvC ciliary complex subunit 2): acrofacial dysostosis, Weyers type (OMIM:193530)
- KDM2B (lysine demethylase 2B): neurodevelopmental disorder with congenital cardiac defects and variable renal and ocular abnormalities (OMIM:621474, 1/1)
- SLC16A2 (solute carrier family 16 member 2): Allan-Herndon-Dudley syndrome (OMIM:300523)
- WAC (WW domain containing adaptor with coiled-coil): Facial dysmorphism-developmental delay-behavioral abnormalities syndrome due to WAC point mutation (ORPHA:466950, occasional)
- RAB11B (RAB11B, member RAS oncogene family): neurodevelopmental disorder with ataxic gait, absent speech, and decreased cortical white matter (OMIM:617807, 1/5)
- MGAT2 (alpha-1,6-mannosyl-glycoprotein 2-beta-N-acetylglucosaminyltransferase): MGAT2-CDG (ORPHA:79329, occasional)
- KAT6A (lysine acetyltransferase 6A): autosomal dominant intellectual disability-craniofacial anomalies-cardiac defects syndrome (OMIM:616268, 5/5)
- BICRA (BRD4 interacting chromatin remodeling complex associated protein): Coffin-Siris syndrome 12 (OMIM:619325, 1/12)
- RBM10 (RNA binding motif protein 10): TARP syndrome (ORPHA:2886, occasional); TARP syndrome (OMIM:311900)
- FIG4 (FIG4 phosphoinositide 5-phosphatase): Yunis-Varon syndrome (OMIM:216340, 1/2)
- TOR1A (torsin family 1 member A): arthrogryposis multiplex congenita 5 (OMIM:618947, 1/1)
- PGAP1 (post-GPI attachment to proteins inositol deacylase 1): intellectual disability, autosomal recessive 42 (OMIM:615802, 1/1)
- GLI2 (GLI family zinc finger 2): holoprosencephaly 9 (OMIM:610829)
- EVC (EvC ciliary complex subunit 1): acrofacial dysostosis, Weyers type (OMIM:193530)
- AP4E1 (adaptor related protein complex 4 subunit epsilon 1): hereditary spastic paraplegia 51 (OMIM:613744)

Phenotype: Prominent antihelix
The presence of an abnormally prominent antihelix.
Identifier: HP:0000395
Parent terms: is a Abnormal antihelix morphology
